Phenotype: Finger aplasia
Species: Homo sapiens
Database: Human Phenotype Ontology gene annotations
Description: A developmental defect resulting in the presence of fewer than the normal number of fingers (i.e., aplasia of one or more fingers).
Identifier: HP:0009380
Synonyms: Absent fingers; Aplasia of the fingers; Hand has less than 5 fingers; Hand oligodactyly
Parent terms: is a Aplasia/Hypoplasia of fingers
Child terms with annotated genes: Hand monodactyly (11); Aplasia of the 5th finger (6); Aplasia of the 4th finger (1); Aplasia of the 3rd finger (4); Aplasia of the 2nd finger (5); Adactyly (2); Absent thumb (60); Aplasia of distal finger phalanx (12); Aplasia of the middle phalanx of the hand (8); Aplasia of the proximal phalanges of the hand (9)

Genes with this phenotype in their diseases (17):
- ERI1 (exoribonuclease 1): spondyloepimetaphyseal dysplasia, Guo-Campeau type (OMIM:620663, 1/1)
- WNT10B (Wnt family member 10B): split hand-foot malformation 6 (OMIM:225300)
- SMOC1 (SPARC related modular calcium binding 1): microphthalmia with limb anomalies (OMIM:206920); Microphthalmia with limb anomalies (ORPHA:1106, frequent)
- WNT7A (Wnt family member 7A): Fuhrmann syndrome (OMIM:228930, frequent); Phocomelia, Schinzel type (ORPHA:2879, very frequent); phocomelia, Schinzel type (OMIM:276820, very frequent)
- COL25A1 (collagen type XXV alpha 1 chain): Congenital fibrosis of extraocular muscles (ORPHA:45358, occasional)
- TUBA1A (tubulin alpha 1a): Congenital fibrosis of extraocular muscles (ORPHA:45358, occasional)
- DLX5 (distal-less homeobox 5): split hand-foot malformation 1 (OMIM:183600, frequent)
- RPL26 (ribosomal protein L26): Diamond-Blackfan anemia 11 (OMIM:614900, 1/1)
- PORCN (porcupine O-acyltransferase): focal dermal hypoplasia (OMIM:305600)
- PHOX2A (paired like homeobox 2A): Congenital fibrosis of extraocular muscles (ORPHA:45358, occasional)
- KIF21A (kinesin family member 21A): Congenital fibrosis of extraocular muscles (ORPHA:45358, occasional)
- SF3B4 (splicing factor 3b subunit 4): Acrofacial dysostosis, Rodríguez type (ORPHA:1788, very frequent)
- TUBB2B (tubulin beta 2B class IIb): Congenital fibrosis of extraocular muscles (ORPHA:45358, occasional)
- TUBB3 (tubulin beta 3 class III): Congenital fibrosis of extraocular muscles (ORPHA:45358, occasional)
- RECQL4 (RecQ like helicase 4): Baller-Gerold syndrome (ORPHA:1225, very frequent)
- NIPBL (NIPBL cohesin loading factor): Cornelia de Lange syndrome 1 (OMIM:122470)
- ESCO2 (establishment of sister chromatid cohesion N-acetyltransferase 2): Roberts-SC phocomelia syndrome (OMIM:268300)

Further genes annotated to more specific terms (86):
RPS24, TRIO, SLX4, SHH, FANCD2, XRCC2, IFT140, GJA1, SALL4, RIPK4, LMBR1, CUL3, RPL18, BMPR1B, GATA1, RPL9, HEATR3, BHLHA9, SON, RPL11, LEF1, ERCC4, LMNA, SLC25A24, DOCK6,
RPL35, FANCC, TSR2, SEM1, RPL31, RPL5, RFWD3, RAD51C, BTRC, TBX5, RPL17, TBX3, FGF10, FANCF, RPL27, RPL15, PSMD12, ATP6V1B2, MEGF8, FIG4, RSPO2, CHUK, NSDHL, FANCI, RPS19,
FANCE, RPS29, FBXW4, ADA2, FANCB, RPS7, RPS27, TGFBR2, FAAP100, FGFR2, MAU2, PALB2, FGFR3, RPL35A, RPS17, TP63, KCNN3, NEK1, RPS10, FANCA, VAC14, RPS28, HOXA13, RPL8, NOG,
LBR, RAD51, EN1, DLX6, DONSON, FANCL, CHD7, RPS15A, EPS15L1, RPS26, RPS20
